# hair cycle

Organism: Homo sapiens
Source: Enrichr library Enrichr Users Contributed Lists 2020
Set type: gene lists contributed by users
Resource: https://maayanlab.cloud/Enrichr

Genes (603):
AASDHPPT ABCE1 ABCF2 ABCF2-H2BK1 ACAA2 ACAT1 ACAT2 ACOT1 ACOT2 ACP1 ACP5 ACSL5 ACTL6A ACTR3 ADGRG1 ADRM1 AHSA1 AKIRIN2 ALAD ALDH3A1 ALYREF ANAPC5 ANP32B ANP32E AP1S1
APRT ARF1 ARF5 ARG2 ARHGDIA ARL6IP6 ARPC1A ARPC5L ASH2L ASS1 ATF5 ATG5 ATOX1 ATP1A1 ATP1B3 AURKB BARX2 BCAS2 BCCIP BGN BIRC5 BLMH BRIX1 BUB3 BUD31
BZW1 BZW2 C1D C1QBP C1QTNF12 CACYBP CALR CANX CAPZA1 CAPZA2 CBFB CBX1 CCDC34 CCNA2 CCNB1 CCT2 CCT3 CCT4 CCT5 CCT7 CCT8 CDC26 CDC42 CDCA7 CDK4
CHCHD10 CHTOP CKB CKS1B CLNS1A CLPP CMPK1 CNBP CNPY2 COL1A1 COL1A2 COL3A1 COMMD3 COPS2 COPS5 COPS6 CORO1C COX5A COXFA4 CPOX CPSF6 CS CSNK1A1 CST6 CTBP1
CTNNB1 CTNNBIP1 CTSD CYC1 CYCS DAZAP1 DBI DCAKD DCN DCTPP1 DCUN1D5 DDB1 DDOST DDX1 DDX39B DERL1 DHRS4 DHRS4L1 DHRS4L2 DKC1 DNAJA1 DNAJA2 DNAJB6 DNAJC7 DNAJC9
DRG1 DUT DYNLL1 E2F4 ECI2 EEF1AKMT1 EEF1D EEF1E1 EEF1G EFNB1 EGLN3 EIF1AX EIF1AY EIF2S1 EIF3B EIF3D EIF3I EIF3L EIF4A1 EIF4E EIF4EBP1 EIF4G2 EIF4H EIF5A EIF5AL1
EIF6 ELAVL1 EMB EMC10 EMG1 ENO1 ERG28 ERH ERP29 ETV4 EWSR1 EZH2 FABP5 FABP5P3 FAM120A FBL FBLN1 FKBP1A FKBP1C FKBP3 FKBP4 FUBP1 FUNDC2 G3BP1 GALK1
GAPDH GAR1 GCAT GCLM GCSH GDI2 GJB3 GLO1 GLYR1 GNAI3 GOLGA7B GOT2 GPS1 GSPT1 GSR GSTM1 GSTM5 GTF2H5 GTPBP4 HADHA HAT1 HDAC1 HDAC2 HDAC3 HMGB1
HMGB2 HMGB3 HMGCS1 HMGN1 HMGN2 HNRNPA1 HNRNPA1L2 HNRNPA1L3 HNRNPA2B1 HNRNPA3 HNRNPAB HNRNPC HNRNPCL1 HNRNPCL2 HNRNPCL4 HNRNPD HNRNPDL HNRNPF HNRNPH1 HNRNPH2 HNRNPK HNRNPM HNRNPU HSP90AB1 HSP90AB3P
HSPA1A HSPA8 HSPA9 HSPBP1 HSPD1 HSPE1 HSPH1 IDH3A IGFBP4 IGFBP7 IMPA2 IPO5 ISYNA1 ITPA JAGN1 JPT1 JPT2 KLK7 KLK8 KPNB1 KRT1 KRT10 KRT17 KRT28 KRT77
KRT79 KRTDAP LAGE3 LAP3 LAPTM4A LBR LDHA LDHB LETM1 LGALS1 LHX2 LIG1 LMAN2 LRRC59 LSM3 LSM5 LUC7L3 LYAR LYPD3 LYPLA1 MAGED1 MAGOH MANF MARCKSL1 MBD3
MCM2 MCM3 MCM4 MCM5 MCM6 MCM7 MCTS1 MDH1 MDH2 MECR MED21 METAP2 MFAP4 MGST1 MLEC MLF2 MORF4L1 MORF4L2 MPC1 MRFAP1 MRFAP1L1 MRPL12 MRPL13 MRPL15 MRPL17
MRPL18 MRPL2 MRPL21 MRPL28 MRPL34 MRPL36 MRPL42 MRPL51 MRPL58 MRPS14 MRPS18A MRPS23 MRPS25 MRTO4 MSMO1 MTCH2 MTFR1 MTX1 MTX2 MVD MYBBP1A MYG1 MZT1 NAA10 NAA50
NAP1L1 NASP NDUFA10 NDUFA12 NDUFA9 NDUFAB1 NDUFB7 NDUFC2 NDUFC2-KCTD14 NDUFS2 NDUFS6 NDUFV1 NDUFV2 NEDD8 NHP2 NME1 NOLC1 NONO NOP16 NOP56 NPM1 NR2C2AP NRP2 NSMCE4A NSUN2
NT5DC2 NUDC NUDCD2 NUDT5 OAT OSTC PA2G4 PARK7 PARL PBK PCBP1 PCLAF PDCD6 PDIA6 PEBP1 PFDN1 PFDN4 PFN1 PGAM1 PGAM4 PGK1 PHB2 PHF5A PHGDH PI16
PIGT PKM PLIN2 PNO1 POLE3 POLR2F POMP POSTN PPA1 PPIC PPID PPM1G PPP1CA PPP1CB PPP1CC PPP1R14C PRDX1 PRDX2 PRELID1 PRMT1 PRPF19 PRPSAP1 PSAT1 PSIP1 PSMA1
PSMA2 PSMA3 PSMA5 PSMA6 PSMA7 PSMB1 PSMB2 PSMB3 PSMB4 PSMB5 PSMB6 PSMB7 PSMC2 PSMC3 PSMC4 PSMC5 PSMC6 PSMD11 PSMD12 PSMD13 PSMD14 PSMD2 PSMD4 PSMD5 PSMD6
PSMD7 PSMD8 PSME3 PSPH PTCH1 PTCH2 PTGES3 PTMA PTN PUM3 PYCARD RAB18 RAB34 RAC1 RAD23B RAN RANBP1 RANGAP1 RBBP4 RBBP7 RBM3 RBMX RBX1 RCC1 REXO2
RFC2 RNF187 RNF7 RPA2 RPL22L1 RPL7L1 RPP25L RPS27L RRAGA RRM2 RRP1 RRS1 RSL1D1 RTN3 RUVBL1 RUVBL2 S100A16 SAE1 SAMM50 SAR1B SARNP SDC1 SDHA SDHB SEH1L
SELENOF SELENOH SERBP1 SERPINH1 SET SETSIP SF3A3 SF3B2 SF3B6 SFPQ SGTA SHMT2 SLBP SLC25A3 SLC25A4 SLC25A5 SMARCA4 SMARCA5 SMARCC1 SMARCD2 SMS SNRNP40 SNRPA1 SNRPD1 SNRPE
SNX3 SNX5 SOSTDC1 SOX4 SPCS2 SPCS3 SPG21 SPTSSA SRM SRP72 SRRT SRSF1 SRSF10 SRSF2 SRSF3 SRSF6 SRSF7 SRSF9 SSB SSR2 SSRP1 ST13 ST13P4 ST13P5 STARD7
STIP1 STMN1 STOML2 STRAP SUCLG1 SUMO1 SUMO2 SUMO3 TALDO1 TARDBP TCEAL9 TCP1 TDG TECR TFDP1 TFDP3 THOP1 TIMM13 TIMM50 TIPIN TK1 TKT TMED2 TMED9 TMEM147
TMEM14B TMEM14C TMEM14DP TMEM14EP TMEM97 TMPO TMX1 TOMM20 TOMM22 TOMM40 TPD52 TPM2 TPM4 TRAM1 TRAP1 TRB TRBC1 TRBC2 TRIM28 TRIM29 TRIR TSEN34 TSN TSPAN3 TUBG1
TXN2 TXNL1 U2AF1 UBA2 UBE2D3 UBE2E1 UBE2E3 UBE2N UBE2NL UBE2V2 UBQLN1 UCHL3 UNG UQCR11 UQCRB UQCRC1 UQCRC2 UQCRQ VAPA VASP VBP1 VCP VDAC2 VDAC3 YBX1
YWHAE YWHAH YWHAQ
